Organism: Gallus gallus
Source: Gene Ontology annotations
Aspect: biological process
Evidence codes: IEA electronic annotation; ISS sequence or structural similarity

Genes annotated directly (1):
- SIRT5 (sirtuin 5): involved in, IEA; ISS

Further genes annotated to more specific terms (11):
- H6PD (hexose-6-phosphate dehydrogenase (glucose 1-dehydrogenase))
- DGKQ (diacylglycerol kinase theta)
- REST (RE1 silencing transcription factor)
- BMP2 (bone morphogenetic protein 2)
- FANCD2OS (FANCD2 opposite strand)
- PPTC7 (PTC7 protein phosphatase homolog)
- GPRC6A (G protein-coupled receptor class C group 6 member A)
- BMP6 (bone morphogenetic protein 6)
- BMP5 (bone morphogenetic protein 5)
- DKK3 (dickkopf WNT signaling pathway inhibitor 3)
- ADCK2 (aarF domain containing kinase 2)

GO term: regulation of ketone biosynthetic process
Any process that modulates the frequency, rate or extent of the chemical reactions and pathways resulting in the formation of a ketone, carried out by individual cells.
Identifier: GO:0010566
Parent terms: is a regulation of biosynthetic process; is a regulation of ketone metabolic process; is a regulation of small molecule metabolic process
Regulates: regulates ketone biosynthetic process
Child terms with annotated genes: regulation of ubiquinone biosynthetic process (2); regulation of aldosterone biosynthetic process (5); regulation of cortisol biosynthetic process (6); regulation of progesterone biosynthetic process (1); regulation of testosterone biosynthetic process (2)
